# U2 snRNA 3'-end processing

Organism: Drosophila melanogaster
Source: Gene Ontology annotations
Aspect: biological process
Evidence codes: IEA electronic annotation

Any process involved in forming the mature 3' end of a U2 snRNA molecule.

Genes annotated directly (1):
- IntS1 (Integrator 1): involved in, IEA

Identifier: GO:0034474
Synonyms: U2 snRNA 3' end processing
Parent terms: is a snRNA 3'-end processing
